Gene set: TG(20:2n6/20:1(11Z)/o-18:0)
Species: Homo sapiens
Database: Harmonizome dataset HMDB Metabolites of Enzymes
Link: http://www.hmdb.ca/metabolites/HMDB53419
Set type: metabolite
Association: protein-metabolite associations by manual literature curation
Measurement: association by literature curation

Genes (34):
- PNPLA3 (patatin like domain 3, 1-acylglycerol-3-phosphate O-acyltransferase)
- P4HB (prolyl 4-hydroxylase subunit beta)
- CPT1A (carnitine palmitoyltransferase 1A)
- PNLIP (pancreatic lipase)
- APOA4 (apolipoprotein A4)
- LIPE (lipase E, hormone sensitive type)
- APOA5 (apolipoprotein A5)
- MTTP (microsomal triglyceride transfer protein)
- LIPC (lipase C, hepatic type)
- LIPG (lipase G, endothelial type)
- PNLIPRP2 (pancreatic lipase related protein 2 (gene/pseudogene))
- APOB (apolipoprotein B)
- LPL (lipoprotein lipase)
- APOE (apolipoprotein E)
- CPT2 (carnitine palmitoyltransferase 2)
- LIPF (lipase F, gastric type)
- PNPLA4 (patatin like domain 4, phospholipase and triacylglycerol lipase)
- CETP (cholesteryl ester transfer protein)
- PNLIPRP1 (pancreatic lipase related protein 1)
- CD36 (CD36 molecule (CD36 blood group))
- LIPA (lipase A, lysosomal acid type)
- MOGAT1 (monoacylglycerol O-acyltransferase 1)
- PLB1 (phospholipase B1)
- DGAT2 (diacylglycerol O-acyltransferase 2)
- CEL (carboxyl ester lipase)
- APOA1 (apolipoprotein A1)
- CPT1B (carnitine palmitoyltransferase 1B)
- MGLL (monoglyceride lipase)
- MOGAT2 (monoacylglycerol O-acyltransferase 2)
- MOGAT3 (monoacylglycerol O-acyltransferase 3)
- APOC3 (apolipoprotein C3)
- SLC27A1 (solute carrier family 27 member 1)
- DGAT1 (diacylglycerol O-acyltransferase 1)
- CES1 (carboxylesterase 1)
